ATF1 (activating transcription factor 1)
Homo sapiens, ChEA3 tissue library, urinary

Content: genes co-expressed with the factor in samples of this tissue

Co-expressed genes (300):
XRCC4, NUFIP1, ZCCHC10, CAAP1, CNIH1, ZBED8L, UBE2D1, SRP72, MRPL50, CCDC43, ANKRD49, PFDN4, POLR1F, SDHAF3, ZNF830, VTA1, COMMD2, EEF1E1, TRMT6, DIMT1, SMIM30, ASF1A, CCDC59, ZCRB1, PAK1IP1,
PWP1, XRN2, CMAS, TCEAL8, PPP2R3C, PPIL4, C14orf119, UBE2N, MAK16, SF3B6, RTRAF, DPM1, RIOK2, GTF2F2, SNX6, SDAD1, THAP1, TMEM126B, MRPL13, BCAS2, DNAAF2, MRPS10, ARMC1, PCNP, ATG5,
RSL24D1, SNRPB2, TAF7, KPNA3, SUMO1, NRBF2, NEDD1, RPAP3, NXT2, ATP23, EIF3J, RLIG1, OLA1, TAF9, KIAA1586, GPN3, PUS3, UQCC6, ACTR6, CEP20, RAD21, SARNP, POLR2K, ARL6IP6, MED30,
C11orf58, CGRRF1, GTF2A2, TCEA1, HPF1, RBM18, COIL, RPF1, GTPBP4, PSMD12, ADPRM, EAPP, TEX30, PSMA1, RAD51AP1, STRAP, RSL1D1, PSMA4, CHMP2B, CENPQ, PAIP1, SUMO2, TMX1, SKA2, UBLCP1,
DENR, MPHOSPH6, EIF2S2, SLU7, TFAM, MED7, RPP40, SMNDC1, TRMT10C, EIF1AX, TGS1, CWC27, SNRNP27, TMEM126A, ACTL6A, YAE1, EIF2S1, VPS26A, SMIM15, PET117, AK6, WBP11, TMEM70, MRPS35, FUNDC1,
HAUS1, SLC36A4, IFT52, SUB1, CCT6A, ALG5, TMEM60, SRP54, COMMD10, PSMA3, ENOPH1, METAP2, HCCS, RAN, NUDT15, ERGIC2, TMA16, NIFK, KIF2A, NOL7, RAMAC, POMP, C18ORF21, MBIP, MACIR,
ABITRAM, MAGOHB, ZNF92, TDG, TTC1, SMC3, PSMC6, NDUFAF4, PPIL1, DCPH1, C1D, TOPORS, MRPL32, ATP6V1G1, FAM217B, PSMG2, VPS29, TBPL1, DARS1, SEPTIN7, MED31, MSANTD4, NXT1, RHEB, CACYBP,
ABRAXAS2, USP14, LTV1, LSM5, GOLT1B, BTF3, LYSMD3, RPL36AL, SNRPF, SRFBP1, AP3S1, TRUB1, CETN3, CCDC112, DDX47, NUP54, C1orf52, GGCT, DCUN1D5, FKBP3, OSTC, IPO7, NDUFA12, GOLGA7, PTTG1,
KATNA1, MOB4, HIKESHI, TGDS, INTS13, ALKBH8, ARL4A, LEO1, ING3, PEX3, GSKIP, RAB4A, ZBTB2, ABCE1, PSMD10, RPS27A, SYNCRIP, TXNDC12, DNAJC8, CBX3, VBP1, CYCS, ACP1, NSL1, FAF2,
C10orf88, EID1, YIPF5, ZFAND6, MTNAP1, RIOK1, POLR2G, ILF2, DDX50, DESI2, ZWILCH, MRPL47, DNAJC25-GNG10, PSMC1, CRNKL1, NDUFAF2, SMIM10L1, RMI1, COPB1, PINX1, TTC9C, RBM22, ASNSD1, SSB, MED21,
SMN1, DPY30, ZCCHC9, RBX1, KIF5B, NUDT5, BCCIP, RWDD4, PSMB5, PTGES3, MORF4L2, ERH, GNG5, LSM2, RARS2, GON7, ISOC1, SNRPD3, DBF4, MTPN, MEAF6, NRAS, YME1L1, EEF1B2, CNOT7,
EIF3A, RPL26L1, EIF3E, EIF5, PRPF40A, MOSPD1, RPF2, MORF4L1, CBX1, GTF2H1, HINT1, MZT1, PHF5A, SNW1, CAMLG, ALKBH1, CLP1, COPS2, TMTC3, LSM6, CAPZA1, BRIX1, NOC3L, TRIAP1, PDCL3
